Organism: Homo sapiens
Source: Harmonizome dataset GO Molecular Function Annotations
Set type: molecular function
Association: gene-molecular function associations from curated gene annotations
Measurement: association by literature curation

Genes (14):
- INHBA (inhibin subunit beta A)
- MAGI2 (membrane associated guanylate kinase, WW and PDZ domain containing 2)
- SYNJ2BP (synaptojanin 2 binding protein)
- BMP8B (bone morphogenetic protein 8b)
- SMAD6 (SMAD family member 6)
- BMP2 (bone morphogenetic protein 2)
- BMP7 (bone morphogenetic protein 7)
- NODAL (nodal growth differentiation factor)
- BMP6 (bone morphogenetic protein 6)
- BMP10 (bone morphogenetic protein 10)
- BMP8A (bone morphogenetic protein 8a)
- BMP3 (bone morphogenetic protein 3)
- BMP4 (bone morphogenetic protein 4)
- BMP5 (bone morphogenetic protein 5)

Set: receptor serine/threonine kinase binding
Interacting selectively and non-covalently with a receptor that possesses protein serine/threonine kinase activity. (Gene Ontology, GO_0033612)
Link: http://amigo.geneontology.org/amigo/term/GO:0033612
